Organism: Homo sapiens
Source: ChEA3 tissue library, upper GI
Content: genes co-expressed with the factor in samples of this tissue

Co-expressed genes (300):
MS4A7, DOK2, RNASE6, LAIR1, AIF1, CSF1R, C1QA, TYROBP, C1QB, SPNS3, FCER1G, C3AR1, FOLR2, C1QC, SIGLEC7, CD86, SRGN, PLD4, TFEC, MS4A4A, HLA-DMA, GPR183, MNDA, CD300A, FYB1,
LTC4S, HLA-DMB, HLA-DRB3, HCST, RGS1, MAFB, CCDC152, CD74, HPGDS, LYVE1, AOAH, DPEP2, ADAP2, PARVG, CXCR4, TPT1, HLA-DRB4, VSIG4, MS4A6A, CCR1, WAS, CD200R1, FPR1, LGMN, CST3,
HLA-DPA1, CD300LB, RNASE1, HLA-DRA, HLA-DRB1, CLIC2, PTPRC, FTL, F13A1, CYBB, JAML, IL10RA, SESN1, WDFY4, HHEX, CSF2RA, CD33, SLC40A1, CCR5, GPR34, C19orf84, RGS2, ADGRG5, POU2F2, CD4,
RP11-43D4.2, HLA-DPB1, RP11-548K12.2, THEMIS2, TNF, RP11-101O6.2, SCB-64M4.1, KLF2, STAB1, LY96, HLA-DQB1, CTC-563A5.4, FCGR1A, EVI2A, OTULINL, VMO1, CD14, RGS18, MRPS36P1, RNF144B, CREM, PKD1L2, CXCL16, TNFRSF1B, CCR2,
CALHM6, RP11-157G21.2, BMS1P16, BHLHE41, RP11-668G10.2, GPR171, RUBCNL, STX11, RPL12P31, RP3-341D10.1, TBXAS1, MS4A6E, AF228730.13, TIPE2, KCNK13, RP11-299J3.6, GCC1, MTCO1P28, EBI3, RP11-147K6.1, CASP1, GPBAR1, CYTH4, GMFG, DCANP1,
PRDM9, TCP1P1, SAMSN1, AC009091.1, CTD-2396E7.7, MYO1F, ITGB2, SAT1, TPT1P10, RPL30P7, TRPC5, RP11-368M16.6, FCGRT, RP11-144L1.8, IL4I1, BAG3, GIMAP1, CTD-2290C23.2, RP11-15J10.1, LAPTM5, RPS7P12, HACD4, IRF8, SRMS, GK,
SOX5P1, CEBPB, HSPA8P14, HCK, CHRNG, KLHDC7B, FMNL1, MEF2C, RPL13P2, RPL21P67, NUTM1, NAT1, TLR7, CTB-60B18.23, ATF5, TTLL13, TRIM34, LPAR6, PPP1R3D, MRC1, GSAP, EPB41L3, RP11-501M7.1, CYRIA, PILRA,
RGS10, CASS4, RP3-522P13.1, LST1, ATP8B4, IER5, WIPF1, AC068657.2, RCSD1, ARHGDIB, LRRC25, AMPD3, BMF, PCDHA7, GLIPR1, TTYH2, AL049794.1, EVI2B, FTLP2, ARRB2, RP11-477G18.1, NCKAP1L, AFF3, FAM78A, RP11-204K16.1,
LILRB5, PLEK, DNAJA4, EAF2, ITM2B, RP11-24H1.1, RP1-89D4.1, LILRB3, ICOSLG, MAP3K8, CMTM3, NCF4, NPL, SCN4B, CPVL, CTB-47B8.5, CARD16, NCF2, PREX1, TLR1, HLA-DPB2, IGFLR1, GIMAP5, ARHGAP9, P2RY14,
BID, DAB2, CTD-2542C24.2, RP11-297L17.6, EMILIN2, ZNF200, LAGE3P1, SIGLEC9, HBEGF, AC008759.1, RP11-50D9.1, OVGP1, GNS, RP11-359H3.1, DSTNP2, LMO2, LACC1, MAPKAPK3, CD36, ITGAM, ST8SIA4, RETN, AC107983.4, AC002429.5, TLR4,
EPSTI1, SMAP2, FLI1, BMS1P13, CSGALNACT2, CLEC10A, RP11-129H15.4, SLA, MPEG1, HERPUD1, RP11-122G18.9, OR7E106P, FTH1, SERPINB9, HSPA2, SUB1P1, RP11-2G17.1, SETP11, RPL12P41, NPM1P51, RP5-836E8.1, RPS12P23, LY86, FTLP3, FAM162A,
TENT5A, ACSM2B, SNX20, CASQ1, MRPS30, ZNF257, NR1H3, TRH, CLCN5, TNFRSF4, TAGAP, UVRAG, CD53, GRM1, SLC2A3, RP11-44D5.1, CEACAM4, ST3GAL1, LIMD2, CDH23, RUNX3, NCF1C, SIGLEC12, MFSD1, CTD-2192J16.22

Transcription factor: MAF (MAF bZIP transcription factor)
